MKN28
Homo sapiens, Harmonizome dataset COSMIC Cell Line Gene Mutation Profiles

Well differentiated human gastric adenocarcinoma cell line. (BRENDA Tissue and Enzyme Source Ontology, BTO_0002381)

Set type: cell line
Association: gene-cell line associations by mutation of gene in cell line
Measurement: gene mutation by data aggregation

Genes (608):
TLR4, GAB3, NDUFA10, CAMTA1, TRANK1, CACNA1H, NRXN1, CCNB1IP1, NUMA1, ZNF76, ARHGAP30, ILF3, SLC67A1, SLC26A4, RAB40A, POMZP3, MBIP, NUPR1, AAMP, GNA14, LRP1B, SMPD4, ARHGEF10, XPO5, FSCN1,
OPN4, TNXB, SLC13A5, UTS2B, PRKD1, FAF2, TP53, TAAR1, SYT16, MAT1A, SLC8A2, OLFM2, IL11RA, OR51B2, TESC, ARHGEF7, ZBTB49, ADAMTSL3, SLC15A5, BAAT, USP44, SLC22A10, ZNF254, NSD3, TM9SF4,
MRFAP1, AMOTL1, ZKSCAN2, USP34, CH25H, DMRTC2, TUBA8, STIL, SLC5A6, KIAA1671, TGS1, ANKRD36, EPX, SIX1, KATNIP, RNF20, RAD21L1, GPR151, GABRA5, TMEM200C, SLC26A7, CHRM2, GRB7, NOL4, ITGA11,
MKI67, ZNF302, NAV3, PKP4, BRD8, RIMKLA, SLC35B2, RASA3, LOXL2, PDILT, ARID2, FHIP2B, CAVIN3, FLG, CDC42BPG, NOX4, WHRN, OR1Q1, ZC3H12A, GGNBP2, RYR3, HSPA13, FRMPD1, ACCSL, ATP8A2,
DCC, AOC3, EFS, ANKHD1, ZBTB7A, GPC3, ACSM3, LGALS13, PMEL, AGAP3, PTPN13, TNC, DGKD, KCNJ2, SZT2, GGH, COL16A1, ZNF569, TAS2R8, DYSF, KRTAP10-2, MRPL53, ZNF816, PPP2R2B, SLC18A2,
FCRL2, APC, SOX14, SUN5, GTF3A, VCPIP1, PSMB11, XK, ZCCHC24, NETO2, VPS13C, ZNF619, TLN1, KRTAP27-1, CDON, FASN, CEP250, ZHX3, KCNN4, PYGO2, PDE7B, RASGRP2, TLE1, HERC2, DNAH7,
SP1, LMCD1, ABCC11, TRAK2, ATF6B, SIGLEC16, RTL4, ITGB5, GOLGA6A, ACADM, MTHFR, TSPAN14, CCKAR, DNAH12, SDK1, ZNF208, NEK8, PI4KA, VWF, CENPE, KRT27, PRR12, DFFA, ITGAL, CCL13,
TIAM1, ATP1A3, ITLN2, STRA13, DNAH2, FOXJ2, REV3L, POTEG, OR1E1, TYW2, TMED2, EIF4G1, DAPK1, GHSR, TKTL2, GPR137C, OLFML2B, KL, MNS1, YWHAE, LAMA5, BCLAF1, AHNAK, UBL7, CNTNAP4,
ATP7B, SCN4A, MBD6, CDC20B, NUP214, C3, WNT10B, B3GALT2, CDH23, TUBB8, RRN3, TJP2, CACNA1A, STOX2, UBXN1, HTR3B, GUCY1A1, ADAM18, TGM5, TGOLN2, SLC44A3, TEX101, NFATC2IP, KCNA5, PAIP2B,
ZNF773, DCK, OSBPL6, DDX18, PTCD3, POLE, TPTE, ANKHD1-EIF4EBP3, TMEM132A, WWP2, OCA2, SLIT1, DNAH11, PREX2, ZNFX1, RPS13, CLEC16A, INTS7, SCGN, NUP42, NSUN7, GPRASP1, SSTR4, NCAPD3, MFN2,
PRDM9, DMXL1, PCDHGA8, TBX5, USP54, RUVBL2, PLEKHA1, PLCE1, NALCN, CLDN18, ANGPT1, NFKBIZ, MYO9B, HIVEP1, LRRC14, ANKRD30B, HTR2A, MUC4, LRP1, DIAPH3, MTAP, ZNF385B, ZDBF2, ABCB5, EPYC,
RNFT2, PHIP, HSPB1, LBH, RAB3IL1, ATP10D, SH2D3C, HNRNPUL2, VCAN, PTBP1, SCML2, PCOLCE2, KIF26B, GLRA3, KNTC1, IQSEC1, USP11, DPP8, SP100, ITGAM, FBLN7, RBM44, NLRC3, NOMO3, ABCA13,
HDAC11, GSTM2, DNAH1, HNRNPA0, PPP4R1L, ITGA10, TUBE1, GALNT17, HSD17B4, OR52N4, RBM26, DMD, PLEKHH2, QARS, PER2, SIPA1L2, ZHX1, HECTD2, SLC5A4, GPR171, ADAMTS7, NAT10, NUDT6, GPLD1, FBXO28,
GAREM2, SPTA1, SLC6A17, SLC4A8, MAST2, WASF3, CACNB2, PLIN1, MFSD2A, TCTN1, NELL1, PCOLCE, ABCA12, PCSK9, KLF5, BOLL, RNASEL, SORL1, KIFC3, SLC4A10, UROC1, RASEF, ANKMY1, CCDC175, ZBTB41,
TMPRSS2, FAM186B, FBN1, TBC1D15, NSF, GNPDA2, RNF213, GTF3C4, EXD2, NCAM2, PJA2, CCDC59, S100A12, USP6NL, IL36G, OSBPL7, ENDOU, LNP1, PPM1E, NME8, CLEC4M, S1PR3, OTOF, UNKL, TRIM3,
PPP1R9A, MUC17, NUP62, PARP12, OR5B3, GPT, MUC6, CNN2, EPHB3, TP73, GDF3, TRMT5, ATXN3L, CCN6, GUCY2C, RIT2, GREB1L, RNF103, HBS1L, DOCK8, ELFN1, LRFN4, XIRP2, USH2A, PCK1,
ADAM17, GUCY2D, NEK3, ADCY5, GALNT8, DDX28, GOLGA8EP, MYLK4, VCP, PLCH2, KCNU1, SYNE3, MAN2B2, CTTNBP2, RPGRIP1L, UGT2B28, SELE, HOXA11, PF4, FANCL, PCDH15, CNTN3, RTF1, EP300, EPS8L3,
ROBO2, WASHC4, TRIML2, RIN2, ZFHX3, ABCB4, FOXI1, GCG, CLCA4, ACAD10, ZNF530, ODF1, MAML3, TTN, NPFFR2, COL4A4, MLN, PIK3C2A, MAP1LC3B2, ITSN2, HMGCS2, RECQL5, NAALADL2, HSPG2, CDC27,
USP15, TUBB3, NBEAL2, PTP4A3, SULT6B1, DIS3L, NUCB1, VRK3, MTO1, NTF3, PIK3CG, LRRFIP2, TTC39A, RXYLT1, DOCK2, ASRGL1, RASA1, ELOA3P, ABCA10, CFAP43, AGRN, ZNF675, MMP28, C2CD2L, PLEKHA7,
DBT, GBP3, VPREB1, PCDHGB1, MEI1, PCDHAC2, PAK5, NEGR1, DZIP3, PSG3, ZNF592, PCDH7, NFATC1, OBSCN, OTOP2, HOXD1, CCDC89, SPATA31D4, CSE1L, GRID1, ULK2, UPF3B, DET1, CENPI, H3C6,
MANBA, PKN1, CARD6, ROPN1, PLB1, ZNF419, DMBT1, NF1, ZNF222, SON, ACD, CUL9, SPATA31D1, ENTREP3, SORCS1, ZNF169, PPP4R2, MAMDC4, SAGE1, EIF4A2, KRT33B, RASGEF1C, METTL22, CCNQ, SSH1,
MEGF6, ZNF257, GIMAP5, CASP5, RNF31, ZFHX2, HRCT1, SLC38A8, KHSRP, VAC14, MUC2, MARVELD2, MCTP2, CDH17, DOCK10, CSMD3, SYF2, DOCK9, ACADS, KCNJ12, MROH7, DUOXA1, CYP2C18, ADAMTS18, OR2AG1,
PIWIL4, MBD3L1, AFTPH, CES3, CMYA5, HLA-C, COL3A1, ADAMTS3, CSGALNACT1, ROBO1, MGAT4B, GPSM2, ALPK3, MYH15, FNDC3B, CREBBP, HSD3B7, DHRS7B, E2F7, SIAE, PTPRT, AMY1C, HJV, GCNT4, TNPO1,
ALMS1, CEP97, SLC12A3, SEC24D, ZNF185, OR51I2, FAM78A, SOS1, LIN54, SYS1, CYSLTR1, PIGV, RNF38, ACY1, EPHA3, SPNS1, RRP36, CLEC4C, DOCK1, NOTCH3, SLC29A2, RETSAT, BAG1, ZNF90, ABCA8,
MXRA5, HFM1, FANCG, CD40LG, DRC9, B4GALT6, EPHB4, CEBPE
